dendrite self-avoidance
Homo sapiens, Harmonizome dataset GO Biological Process Annotations 2023

The process in which dendrites recognize and avoid contact with sister dendrites from the same cell. (Gene Ontology, GO_0070593)

Link: http://amigo.geneontology.org/amigo/term/GO_0070593
Set type: biological process
Association: gene-biological process associations from curated gene annotations
Measurement: association by literature curation

Genes (13):
ROBO3 ROBO4 IGSF9 MYPN TNN EMB CNTN2 CNTN4 DSCAM DSCAML1 PALLD NEXN CNTN6
